# varicocele

Organism: Homo sapiens
Source: Harmonizome dataset GeneRIF Biological Term Annotations
Set type: biological term
Association: gene-biological term associations from literature-supported statements describing functions of genes
Measurement: association by literature curation

Genes (28):
- MMP9 (matrix metallopeptidase 9)
- HSPA2 (heat shock protein family A (Hsp70) member 2)
- CASP9 (caspase 9)
- AMH (anti-Mullerian hormone)
- FASLG (Fas ligand)
- CACNA1H (calcium voltage-gated channel subunit alpha1 H)
- GSTM1 (glutathione S-transferase mu 1)
- GSTT1 (glutathione S-transferase theta 1)
- PARP1 (poly(ADP-ribose) polymerase 1)
- TP53 (tumor protein p53)
- EDN1 (endothelin 1)
- AR (androgen receptor)
- PEPD (peptidase D)
- NOS3 (nitric oxide synthase 3)
- BCL2 (BCL2 apoptosis regulator)
- NT5E (5'-nucleotidase ecto)
- HMOX1 (heme oxygenase 1)
- GSTP1 (glutathione S-transferase pi 1)
- ACE (angiotensin I converting enzyme)
- BAX (BCL2 associated X, apoptosis regulator)
- EDNRA (endothelin receptor type A)
- AZF1
- INHBB (inhibin subunit beta B)
- HIF1A (hypoxia inducible factor 1 subunit alpha)
- TXNRD1 (thioredoxin reductase 1)
- EDNRB (endothelin receptor type B)
- BAK1 (BCL2 antagonist/killer 1)
- CACNA1G (calcium voltage-gated channel subunit alpha1 G)
